Phenotype: partially anteriorized embryo
Species: Xenopus laevis
Database: Xenbase phenotype annotations
Description: A partially anteriorized embryo.
Identifier: XPO:0133347

Genes whose perturbation gives this phenotype (2):
- wnt16.L (Wnt family member 16 L homeolog): mRNA injection PMID:27147711
- wnt16.S (Wnt family member 16 S homeolog): mRNA injection PMID:27147711
